MP:0003606 kidney failure
Mus musculus, Enrichr library MGI Mammalian Phenotype 2017

Set type: genes associated with a phenotype

Genes (39):
- Ccni (cyclin I)
- Col4a3 (collagen, type IV, alpha 3)
- Dnase1 (deoxyribonuclease I)
- Cdkn1a (cyclin dependent kinase inhibitor 1A)
- Wt1 (WT1 transcription factor)
- Aqp11 (aquaporin 11)
- Glis2 (GLIS family zinc finger 2)
- Agxt (alanine-glyoxylate aminotransferase)
- Slc12a1 (solute carrier family 12, member 1)
- Hmox1 (heme oxygenase 1)
- Pkd1 (polycystin 1, transient receptor potential channel interacting)
- Pkd2 (polycystin 2, transient receptor potential cation channel)
- Tns1 (tensin 1)
- Nos3 (nitric oxide synthase 3, endothelial cell)
- Pik3c2a (phosphatidylinositol-4-phosphate 3-kinase catalytic subunit type 2 alpha)
- Lamc1 (laminin, gamma 1)
- Nphs2 (nephrosis 2, podocin)
- Mdk (midkine)
- Fas (Fas cell surface death receptor)
- Grhpr (glyoxylate reductase/hydroxypyruvate reductase)
- Invs (inversin)
- Arhgdia (Rho GDP dissociation inhibitor alpha)
- Txnip (thioredoxin interacting protein)
- Bcl2 (B cell leukemia/lymphoma 2)
- Magi2 (membrane associated guanylate kinase, WW and PDZ domain containing 2)
- Xdh (xanthine dehydrogenase)
- Ptprc (protein tyrosine phosphatase receptor type C)
- Col4a4 (collagen, type IV, alpha 4)
- Pou3f3 (POU domain, class 3, transcription factor 3)
- Gne (glucosamine (UDP-N-acetyl)-2-epimerase/N-acetylmannosamine kinase)
- Bicc1 (BicC family RNA binding protein 1)
- Lama5 (laminin, alpha 5)
- Pax2 (paired box 2)
- Tal1 (T cell acute lymphocytic leukemia 1)
- Rrm2b (ribonucleotide reductase M2 B (TP53 inducible))
- Actn4 (actinin alpha 4)
- Aprt (adenine phosphoribosyl transferase)
- Ptgs2 (prostaglandin-endoperoxide synthase 2)
- Wwtr1 (WW domain containing transcription regulator 1)
